Disease: Cardiac Tamponade
Species: Homo sapiens
Database: DisGeNET, all sources
UMLS: C0007177
Class: Disease or Syndrome

Score 0.3 or more (1):
PLAT

Score below 0.1, mostly text-mined (7):
CKM, PCYT1A, SOAT1, THM, TNF, TNFRSF1A, ESCO2
